Relations of Homo sapiens SLURP1 in curated interaction databases, through Pathway Commons

SLURP1 interacts with ABHD12 (BioGRID) [PMID 33961781]; ADAM21 (BioGRID) [PMID 33961781]; ADAMTS2 (BioGRID) [PMID 33961781]; ADAMTS7 (BioGRID) [PMID 33961781]; ADGRF1 (BioGRID) [PMID 33961781]; ADGRG1 (BioGRID) [PMID 33961781]; AHR (BioGRID) [PMID 33961781]; ARIH1 (BioGRID) [PMID 33961781]; ARMC8 (BioGRID) [PMID 33961781]; ARSB (BioGRID) [PMID 33961781]; ART5 (BioGRID) [PMID 33961781]; ASNSD1 (BioGRID) [PMID 33961781]; ASXL2 (IntAct/BioGRID) [PMID 27705803]; ATRN (BioGRID) [PMID 33961781]; B3GNT2 (BioGRID) [PMID 33961781]; B3GNT3 (BioGRID) [PMID 33961781]; B4GALT4 (BioGRID) [PMID 33961781]; BCHE (BioGRID) [PMID 33961781]; BMP1 (BioGRID) [PMID 33961781]; BMP2K (BioGRID) [PMID 33961781]; BMP8A (BioGRID) [PMID 33961781]; CACNA2D1 (BioGRID) [PMID 33961781]; CACNA2D2 (BioGRID) [PMID 33961781]; CDK5RAP1 (BioGRID) [PMID 33961781]; CHRD (BioGRID) [PMID 33961781].
SLURP1 interacts with CHRNA7 (IntAct) [PMID 26905431]; CLN5 (BioGRID) [PMID 33961781]; CNNM4 (BioGRID) [PMID 33961781]; CNPY3 (BioGRID) [PMID 33961781]; CNTNAP1 (BioGRID) [PMID 33961781]; CNTNAP3 (BioGRID) [PMID 33961781]; CNTNAP3B (BioGRID) [PMID 33961781]; COL6A1 (BioGRID) [PMID 33961781]; CRELD2 (BioGRID) [PMID 33961781]; CRLF1 (BioGRID) [PMID 33961781]; CTSF (BioGRID) [PMID 33961781]; CTU1 (BioGRID) [PMID 33961781]; DDX11 (BioGRID) [PMID 33961781]; DMXL2 (BioGRID) [PMID 33961781]; DSC2 (BioGRID) [PMID 33961781]; DSTYK (BioGRID) [PMID 33961781]; DYNC2I1 (BioGRID) [PMID 33961781]; DYNC2I2 (BioGRID) [PMID 33961781]; EEF1A1 (BioGRID) [PMID 33961781]; EGFL7 (BioGRID) [PMID 33961781]; EHD1 (BioGRID) [PMID 33961781]; ENTPD2 (BioGRID) [PMID 33961781]; EPHA1 (BioGRID) [PMID 33961781]; EPHB4 (BioGRID) [PMID 33961781]; ERO1B (BioGRID) [PMID 33961781].
SLURP1 interacts with ERVMER34-1 (BioGRID) [PMID 33961781]; EXTL3 (BioGRID) [PMID 33961781]; FBLN1 (BioGRID) [PMID 33961781]; FBXL12 (BioGRID) [PMID 33961781]; FHL1 (BioGRID) [PMID 33961781]; GALNT14 (BioGRID) [PMID 33961781]; GAS1 (BioGRID) [PMID 33961781]; GDF11 (BioGRID) [PMID 33961781]; GDF15 (BioGRID) [PMID 33961781]; GID4 (BioGRID) [PMID 33961781]; GID8 (BioGRID) [PMID 33961781]; GRN (BioGRID) [PMID 33961781]; GUSB (BioGRID) [PMID 33961781]; HS6ST2 (BioGRID) [PMID 33961781]; HSPA5 (BioGRID) [PMID 33961781]; HYAL2 (BioGRID) [PMID 33961781]; ICAM5 (BioGRID) [PMID 33961781]; IDE (BioGRID) [PMID 33961781]; IDUA (BioGRID) [PMID 33961781]; IGF1R (BioGRID) [PMID 33961781]; IL17RA (BioGRID) [PMID 33961781]; INSR (BioGRID) [PMID 33961781]; ITPA (BioGRID) [PMID 33961781]; KAT6A (BioGRID) [PMID 27705803]; LAMA3 (BioGRID) [PMID 33961781].
SLURP1 interacts with LAMA5 (BioGRID) [PMID 33961781]; LAMB1 (BioGRID) [PMID 33961781]; LAMB2 (BioGRID) [PMID 33961781]; LAMB3 (BioGRID) [PMID 33961781]; LAMC1 (BioGRID) [PMID 33961781]; LDLR (BioGRID) [PMID 33961781]; LEPR (BioGRID) [PMID 33961781]; LMLN (BioGRID) [PMID 33961781]; LOXL2 (BioGRID) [PMID 33961781]; LRP11 (BioGRID) [PMID 33961781]; MAN2B1 (BioGRID) [PMID 33961781]; MAN2B2 (BioGRID) [PMID 33961781]; MANBA (BioGRID) [PMID 33961781]; MEGF8 (BioGRID) [PMID 33961781]; MET (BioGRID) [PMID 33961781]; METRNL (BioGRID) [PMID 33961781]; MFGE8 (BioGRID) [PMID 33961781]; MGRN1 (BioGRID) [PMID 33961781]; MICA (BioGRID) [PMID 33961781]; MKLN1 (BioGRID) [PMID 33961781]; MOXD1 (BioGRID) [PMID 33961781]; NELL2 (BioGRID) [PMID 33961781]; NID2 (BioGRID) [PMID 33961781]; NOMO1 (BioGRID) [PMID 33961781]; NOTCH2 (BioGRID) [PMID 33961781].
SLURP1 interacts with NTN1 (BioGRID) [PMID 33961781]; OAF (BioGRID) [PMID 33961781]; OLFM2 (BioGRID) [PMID 33961781]; PCSK5 (BioGRID) [PMID 33961781]; PIGG (BioGRID) [PMID 33961781]; PLAT (BioGRID) [PMID 33961781]; PLAU (IntAct/BioGRID) [PMID 25168896, 33961781]; PLXNA1 (BioGRID) [PMID 33961781]; PLXNA3 (BioGRID) [PMID 33961781]; PLXNB2 (BioGRID) [PMID 33961781]; POMGNT2 (BioGRID) [PMID 33961781]; PRF1 (BioGRID) [PMID 33961781]; PROS1 (BioGRID) [PMID 33961781]; PRPS1 (BioGRID) [PMID 33961781]; PXDN (BioGRID) [PMID 33961781]; ROR2 (BioGRID) [PMID 33961781]; RPS4Y1 (BioGRID) [PMID 33961781]; RPS6KA3 (BioGRID) [PMID 33961781]; RTEL1 (BioGRID) [PMID 33961781]; SCARB1 (BioGRID) [PMID 33961781]; SCNN1A (BioGRID) [PMID 33961781]; SEMA3B (BioGRID) [PMID 33961781]; SEMA3C (BioGRID) [PMID 33961781]; SEMA4G (BioGRID) [PMID 33961781]; SEMA6B (BioGRID) [PMID 33961781].
SLURP1 interacts with SIK3 (BioGRID) [PMID 33961781]; SLCO1A2 (BioGRID) [PMID 33961781]; SMOC1 (BioGRID) [PMID 33961781]; SORL1 (BioGRID) [PMID 33961781]; SPON1 (BioGRID) [PMID 33961781]; ST14 (BioGRID) [PMID 33961781]; STC2 (BioGRID) [PMID 33961781]; TGFB1 (BioGRID) [PMID 33961781]; TIMP2 (BioGRID) [PMID 33961781]; TIMP3 (BioGRID) [PMID 33961781]; TLL2 (BioGRID) [PMID 33961781]; TMEM106B (BioGRID) [PMID 33961781]; TMEM106C (BioGRID) [PMID 33961781]; TNFRSF6B (BioGRID) [PMID 33961781]; TRMT2A (BioGRID) [PMID 33961781]; TUBA1A (BioGRID) [PMID 33961781]; TUBA1C (BioGRID) [PMID 33961781]; TUBA4A (BioGRID) [PMID 33961781]; TUBB8 (BioGRID) [PMID 33961781]; VCAN (BioGRID) [PMID 33961781]; WNT16 (BioGRID) [PMID 33961781].